RD
Homo sapiens, Harmonizome dataset COSMIC Cell Line Gene CNV Profiles

Set type: cell line
Association: gene-cell line associations by copy number variation of gene across cell lines
Measurement: copy number variation by microarray

Low copy number (5):
CTNNA3, INTS4, CCDC144NL, USP22, DMD
